Gene set: regulation of cell death
Species: Homo sapiens
Database: Harmonizome dataset GO Biological Process Annotations 2023
Description: Any process that modulates the rate or frequency of cell death. Cell death is the specific activation or halting of processes within a cell so that its vital functions markedly cease, rather than simply deteriorating gradually over time, which culminates in cell death. (Gene Ontology, GO_0010941)
Link: http://amigo.geneontology.org/amigo/term/GO_0010941
Set type: biological process
Association: gene-biological process associations from curated gene annotations
Measurement: association by literature curation

Genes (60):
SNCG, RAB29, WNT16, HBG2, HSPA1B, HBB, CCN2, CHMP5, CCN6, CHMP7, PRODH, TXNDC12, CHMP4C, HP, CHMP6, CHMP2A, ACER3, HBE1, BNIP3L, TSC1, HBD, NOA1, CCN4, AGR3, DHCR24,
AGR2, CHMP4A, PARK7, LRRK2, CCN5, HBG1, HBA1, VPS4B, VPS4A, FAF1, OLFM4, PHB1, ZDHHC17, CHMP2B, HBZ, SNCB, PACRG, VPS35, CHMP1B, EIF4G1, CHMP3, CRYAB, AXIN2, HPR, CHRNA7,
CLU, CASP6, CIDEB, TBK1, CCN3, TMEM109, ACER2, SNCA, SARM1, CHMP1A
